Organism: Homo sapiens
Source: DisGeNET, all sources
Class: Neoplastic Process

Score 0.1 to 0.3 (1):
- ABL1 (ABL proto-oncogene 1, non-receptor tyrosine kinase)

Score below 0.1, mostly text-mined (29):
BCR CRLF2 PDGFRB JAK2 ATF7IP OPN1SW GATA3 MTTP PAX5 IL18R1 EBI3 IKZF1 ACTB CD19 EBF1 IL1RN JAK1 KCNK3 KMT2A PIK3CA PIK3CB PIK3CD PIK3CG MAPK8 MAP2K7
RB1 SOAT1 SSH1 KIDINS220

Disease: Ph-Like Acute Lymphoblastic Leukemia
UMLS: C4054188
